Organism: Bos taurus
Source: Gene Ontology annotations
Aspect: molecular function
Evidence codes: IEA electronic annotation

Genes annotated directly (1):
- CYP27A1 (cytochrome P450 family 27 subfamily A member 1): enables, IEA

GO term: cholestanetetraol 26-dehydrogenase activity
Catalysis of the reaction: 5beta-cholestane-3alpha,7alpha,12alpha-triol + 5 H+ + 3 O2 + 6 reduced [adrenodoxin] = (25R)-3alpha,7alpha,12alpha-trihydroxy-5beta-cholestan-26-oate + 4 H2O + 6 oxidized [adrenodoxin].
Identifier: GO:0047748
Synonyms: 5beta-cholestane-3alpha,7alpha,12alpha,26-tetraol:NAD+ 26-oxidoreductase activity; 5beta-cholestane-3alpha,7alpha,12alpha,26-tetrol dehydrogenase activity; cholestanetetrol 26-dehydrogenase activity; TEHC-NAD oxidoreductase activity
Parent terms: is a oxidoreductase activity, acting on paired donors, with incorporation or reduction of molecular oxygen, reduced iron-sulfur protein as one donor, and incorporation of one atom of oxygen
